# TFAP2C (transcription factor AP-2 gamma)

Organism: Homo sapiens
Source: ChEA3 tissue library, circulatory
Content: genes co-expressed with the factor in samples of this tissue

Co-expressed genes (300):
PAX6, KLC3, TRIML2, MAP3K9, TUBA5P, SHH, TTC19, ZMYND10, MED12L, EIF5A, PITX1, FOXD2, DPF1, NFYC, LPIN3, MIR1915HG, KCNJ16, SOCS2, NR6A1, BAP1, PIM2, HOMER2, ZNF492, NOG, NKX3-1,
TAPBP, DSTNP2, TIMM50, GNAZ, C5orf22, ZNF114, DLK2, WNT3, CTD-2369P2.12, SCAND3, AARSD1, POU5F1, CCDC163, LSM14B, DNAJA2, MCOLN3, POLD3, CHRAC1, ARX, TFR2, SYT12, ARF6, TOMM22, FANCD2, TRIM45,
SLC48A1, NUTF2, CTC-479C5.12, RPL23AP87, GTF3C5, CNOT9, GCM1, FZD5, RP11-480I12.9, RPS3AP46, SLC4A1, KIF3B, USP27X, SKA1, KCNJ14, C1orf174, PCDHA5, UBE2D4, GALNT9, FAM76A, WDR55, FXN, DLX6, CIAO3, SLC29A4,
ARID3A, NEK8, GRIN2A, EBP, LIN52, TTC39C, RNF215, STK31, METTL16, KLHDC7A, MARCKSL1P2, FKBP9P1, CTD-2369P2.10, MARCHF6, RPS13P2, ARHGAP44, SLC25A48, RP11-354K4.1, SLC60A2P1, SLITRK2, AC073055.2, GJD2, TNFRSF13C, CRB1, ABC13-47656900H15.1,
RP5-928E24.4, EEF1A1P31, APOOL, ZDHHC8BP, SIX3, STPG1, ARHGEF26, HMGN2P17, DDX25, PAQR7, HNF4A, RP11-492D6.3, HTATSF1P1, PDZD7, BICDL2, GRM3, CELF5, RP11-154D6.2, METTL2A, EFCAB11, TTLL2, TBX6, LYPD4, RHOXF2B, U2AF1L4,
SLITRK1, UBTFL9, TXNL4B, MYO3B, RP11-113I24.1, ZNF688, ADH6, Z97634.3, AC004386.4, MIXL1, MIX23, ANKRD36BP1, PPP2R2C, AC006509.7, TUSC1, RP1-296G17.3, CIROZ, PPM1N, DCAKD, ZNF99, KB-1980E6.2, LRRC4C, FKBP1C, PAX9, AFMID,
AC013474.4, CRIPT, PLPP2, GGT6, GSTZ1, PATJ, PSMG3, CTSW, SLC35F1, PRRT2, LRTM1, RP11-358L22.2, TDRD12, AMER3, ABC7-42418200C9.1, RP1-190J20.2, OR9Q1, GBP1P1, TMED4, WDR36, LLNLF-187D8.1, TBR1, ZSCAN5A, AC091493.1, ZNF385C,
SLC17A8, RP13-93L13.2, TTC22, PLD5, CHTOP, AC008686.1, PPIL6, PCNX2, VDAC1P8, UNGP1, POTEI, OR51E2, IFNL3P1, BTN3A2, CMC4, TAT, OR7E162P, RP11-629F19.1, PER2, AC013470.8, IBA57, ADD2, PDGFA, DCD, RND2,
RP11-15G8.1, UPK3BL1, ARPC4, CRIPTO3, UBTFL11, SLC7A9, KCNG4, RIPPLY3, CNDP1, UBXN6, NUDT19, CACNA1E, PCDHB1, SLC25A45, THRB, SKIDA1, MTHFD2P1, ABHD11, KAT7, OPRK1, SULT1A1, AC002429.5, PRR19, ZNF2, CFAP157,
HNF1B, COG8, TBXA2R, ANKS1B, ASIC2, CCNB3P1, RAD52, EIF5AP2, FAM124A, AUNIP, ELAVL3, VRK3, CNEP1R1, SLC3A1, PNPLA1, CSTF1, RP11-24B13.2, AARS1P1, ABC12-47043100G14.2, ABHD17AP7, AC003958.6, AC004062.2, AC004866.1, AC005040.3, AC005042.1,
AC005176.1, AC005176.3, AC005178.1, AC005626.3, AC005741.2, AC005777.3, AC005794.1, AC006070.12, AC006133.7, AC006328.1, AC006328.9, AC006335.10, AC006390.4, AC006499.9, AC007115.3, AC007322.1, AC007322.3, AC007322.5, AC007742.3, AC007967.2, AC007967.4, AC008622.1, AC008641.1, AC008984.7, AC009161.1,
LINC03052, AC009237.6, AC009477.7, AC009480.4, AC009491.1, AC009892.2, AC009947.5, AC009969.1, AC010086.5, AC010141.1, AC010141.6, AC010141.8, AC010154.2, AC010518.2, AC010518.3, AC011233.2, AC011380.1, AC012005.2, AC012075.1, AC012363.1, AC013410.2, AC013442.1, AC015818.6, AC016734.1, AC018696.4
